Organism: Mus musculus
Source: Gene Ontology annotations
Aspect: biological process
Evidence codes: IEA electronic annotation; IEP expression pattern; IGI genetic interaction; IMP mutant phenotype

Genes annotated directly (31):
- Nr4a3 (nuclear receptor subfamily 4, group A, member 3): involved in, IMP PMID:13129926
- Mesp1 (mesoderm posterior 1): involved in, IEP PMID:8787751
- Cables2 (CDK5 and Abl enzyme substrate 2): acts upstream of or within, IMP PMID:33949947
- Tcf3 (transcription factor 3): involved in, IGI with UniProtKB:A4IIL6 PMID:21828274
- Tgfbr2 (transforming growth factor, beta receptor II): acts upstream of or within, IMP PMID:10030593
- Smad3 (SMAD family member 3): acts upstream of or within, IGI with Smad2 PMID:15183723
- Smad2 (SMAD family member 2): acts upstream of or within, IGI with Smad3 PMID:15183723 | involved in, IEA
- Syf2 (SYF2 homolog, RNA splicing factor (S. cerevisiae)): acts upstream of or within, IMP PMID:22448250
- Sox17 (SRY (sex determining region Y)-box 17): acts upstream of or within, IMP PMID:20123909
- Mixl1 (Mix paired-like homeobox): acts upstream of or within, IMP PMID:12117810
- Ric8a (RIC8 guanine nucleotide exchange factor A): acts upstream of or within, IMP PMID:21069829
- Zic3 (zinc finger protein of the cerebellum 3): involved in, IMP PMID:16397896
- Txnrd1 (thioredoxin reductase 1): acts upstream of or within, IMP PMID:17697936
- Rps6 (ribosomal protein S6): acts upstream of or within, IGI with Trp53 PMID:17000767; IMP PMID:17000767
- Dld (dihydrolipoamide dehydrogenase): acts upstream of or within, IMP PMID:9405644
- Smad4 (SMAD family member 4): acts upstream of or within, IMP PMID:9420335
- Srf (serum response factor): acts upstream of or within, IMP PMID:9799237
- Acvr1 (activin A receptor, type 1): acts upstream of or within, IMP PMID:10226013
- Lmbrd1 (LMBR1 domain containing 1): involved in, IMP PMID:27061115
- Cer1 (cerberus 1, DAN family BMP antagonist): acts upstream of or within, IGI with Cripto PMID:18241853
- Armc5 (armadillo repeat containing 5): acts upstream of or within, IMP PMID:28911199
- Nodal (nodal growth differentiation factor): acts upstream of or within, IMP PMID:11311163; IMP PMID:14511481
- Ext1 (exostosin glycosyltransferase 1): acts upstream of or within, IMP PMID:10926768; IMP PMID:20080592 | acts upstream of or within positive effect, IMP PMID:10926768
- Arfrp1 (ARF related protein 1): acts upstream of or within, IMP PMID:11839814
- Trp53 (transformation related protein 53): acts upstream of or within, IGI with Rps6 PMID:17000767
- Htt (huntingtin): acts upstream of or within, IMP PMID:7550343; IMP PMID:7618107; IMP PMID:7774020
- Cripto (cripto, EGF-CFC family member): acts upstream of or within, IGI with Cer1 PMID:18241853
- Cul3 (cullin 3): acts upstream of or within, IMP PMID:10500095
- Hira (histone cell cycle regulator): acts upstream of or within, IMP PMID:11884616
- Rbm14 (RNA binding motif protein 14): acts upstream of or within, IMP PMID:31794640
- Arid1a (AT-rich interaction domain 1A): acts upstream of or within, IMP PMID:18448678

Further genes annotated to more specific terms (140):
- Acvr2a (activin receptor IIA)
- Acvr2b (activin receptor IIB)
- Ahdc1 (AT hook, DNA binding motif, containing 1)
- Amot (angiomotin)
- Apela (apelin receptor early endogenous ligand)
- Atoh8 (atonal bHLH transcription factor 8)
- Axin1 (axin 1)
- Bmp4 (bone morphogenetic protein 4)
- Bmp7 (bone morphogenetic protein 7)
- Bmpr1a (bone morphogenetic protein receptor, type 1A)
- Bmpr2 (bone morphogenetic protein receptor type 2)
- Brd3 (bromodomain containing 3)
- Cdc73 (cell division cycle 73, Paf1/RNA polymerase II complex component)
- Chrd (chordin)
- Col11a1 (collagen, type XI, alpha 1)
- Col12a1 (collagen, type XII, alpha 1)
- Col4a2 (collagen, type IV, alpha 2)
- Col6a1 (collagen, type VI, alpha 1)
- Col8a1 (collagen, type VIII, alpha 1)
- Crb2 (crumbs family member 2)
- Ctnnb1 (catenin beta 1)
- Ctr9 (CTR9 homolog, Paf1/RNA polymerase II complex component)
- Dact1 (dishevelled-binding antagonist of beta-catenin 1)
- Dkk1 (dickkopf WNT signaling pathway inhibitor 1)
- Dusp1 (dual specificity phosphatase 1)
- Dusp2 (dual specificity phosphatase 2)
- Dusp4 (dual specificity phosphatase 4)
- Dusp5 (dual specificity phosphatase 5)
- Dvl1 (dishevelled segment polarity protein 1)
- Dvl2 (dishevelled segment polarity protein 2)
- Ecsit (ECSIT signalling integrator)
- Elf5 (E74-like factor 5)
- Eomes (eomesodermin)
- Ep300 (E1A binding protein p300)
- Epb41l5 (erythrocyte membrane protein band 4.1 like 5)
- Epha2 (Eph receptor A2)
- Ets2 (Ets proto-oncogene 2, transcription factor)
- Etv2 (ets variant 2)
- Exoc4 (exocyst complex component 4)
- Ext2 (exostosin glycosyltransferase 2)
- Eya1 (EYA transcriptional coactivator and phosphatase 1)
- Fgf8 (fibroblast growth factor 8)
- Fn1 (fibronectin 1)
- Foxa2 (forkhead box A2)
- Foxc1 (forkhead box C1)
- Foxc2 (forkhead box C2)
- Foxf1 (forkhead box F1)
- Frs2 (fibroblast growth factor receptor substrate 2)
- Gata4 (GATA binding protein 4)
- Gata6 (GATA binding protein 6)
- Gdf3 (growth differentiation factor 3)
- Gpc3 (glypican 3)
- Gpi1 (glucose-6-phosphate isomerase 1)
- Hand1 (heart and neural crest derivatives expressed 1)
- Hhex (hematopoietically expressed homeobox)
- Hmga2 (high mobility group AT-hook 2)
- Hnf1a (HNF1 homeobox A)
- Hnf1b (HNF1 homeobox B)
- Hoxa11 (homeobox A11)
- Hsbp1 (heat shock factor binding protein 1)
- Inhba (inhibin beta-A)
- Itga2 (integrin alpha 2)
- Itga3 (integrin alpha 3)
- Itga5 (integrin alpha 5 (fibronectin receptor alpha))
- Itga8 (integrin alpha 8)
- Itgav (integrin alpha V)
- Itgb1 (integrin beta 1 (fibronectin receptor beta))
- Itgb3 (integrin beta 3)
- Kdm6a (lysine (K)-specific demethylase 6A)
- Kdm6b (KDM1 lysine (K)-specific demethylase 6B)
- Kif16b (kinesin family member 16B)
- Lama3 (laminin, alpha 3)
- Lamb1 (laminin B1)
- Lamb3 (laminin, beta 3)
- Ldb1 (LIM domain binding 1)
- Lef1 (lymphoid enhancer binding factor 1)
- Lefty1 (left right determination factor 1)
- Leo1 (Leo1, Paf1/RNA polymerase II complex component)
- Lhx1 (LIM homeobox protein 1)
- Lrp5 (low density lipoprotein receptor-related protein 5)
- Lrp6 (low density lipoprotein receptor-related protein 6)
- Macf1 (microtubule-actin crosslinking factor 1)
- Megf8 (multiple EGF-like-domains 8)
- Mesp2 (mesoderm posterior 2)
- Mmp14 (matrix metallopeptidase 14 (membrane-inserted))
- Mmp15 (matrix metallopeptidase 15)
- Mmp2 (matrix metallopeptidase 2)
- Mmp8 (matrix metallopeptidase 8)
- Mmp9 (matrix metallopeptidase 9)
- Msgn1 (mesogenin 1)
- Nanog (Nanog homeobox)
- Nat8 (N-acetyltransferase 8 (GCN5-related))
- Nat8f1 (N-acetyltransferase 8 (GCN5-related) family member 1)
- Nat8f2 (N-acetyltransferase 8 (GCN5-related) family member 2)
- Nat8f3 (N-acetyltransferase 8 (GCN5-related) family member 3)
- Nat8f5 (N-acetyltransferase 8 (GCN5-related) family member 5)
- Nckap1 (NCK-associated protein 1)
- Nf2 (neurofibromin 2)
- Nog (noggin)
- Nphp3 (nephronophthisis 3 (adolescent))
- Nsd1 (nuclear receptor-binding SET-domain protein 1)
- Otx2 (orthodenticle homeobox 2)
- Paf1 (Paf1, RNA polymerase II complex component)
- Pax2 (paired box 2)
- Plpp3 (phospholipid phosphatase 3)
- Pofut2 (protein O-fucosyltransferase 2)
- Pou5f1 (POU domain, class 5, transcription factor 1)
- Prickle1 (prickle planar cell polarity protein 1)
- Prkaca (protein kinase, cAMP dependent, catalytic, alpha)
- Prkar1a (protein kinase, cAMP dependent regulatory, type I, alpha)
- Rnf2 (ring finger protein 2)
- Rtf1 (RTF1, Paf1/RNA polymerase II complex component)
- Scx (scleraxis scleraxis bHLH transcription factor)
- Setd2 (SET domain containing 2)
- Sfrp1 (secreted frizzled-related protein 1)
- Six2 (sine oculis-related homeobox 2)
- Smad1 (SMAD family member 1)
- Snai1 (snail family zinc finger 1)
- Sox2 (SRY (sex determining region Y)-box 2)
- Sox7 (SRY (sex determining region Y)-box 7)
- T (brachyury, T-box transcription factor T)
- Taf10 (TATA-box binding protein associated factor 10)
- Tal1 (T cell acute lymphocytic leukemia 1)
- Tasor (transcription activation suppressor)
- Tbx19 (T-box 19)
- Tbx6 (T-box 6)
- Tenm4 (teneurin transmembrane protein 4)
- Tlx2 (T cell leukemia, homeobox 2)
- Tnrc6c (trinucleotide repeat containing 6c)
- Twsg1
- Ugdh (UDP-glucose dehydrogenase)
- Vangl2 (VANGL planar cell polarity 2)
- Vtn (vitronectin)
- Wls (wntless WNT ligand secretion mediator)
- Wnt11 (WNT family member 11)
- Wnt3 (WNT family member 3)
- Wnt3a (WNT family member 3A)
- Wnt5a (WNT family member 5A)
- Zbtb17 (zinc finger and BTB domain containing 17)
- Zfp568 (zinc finger protein 568)

GO term: gastrulation
A complex and coordinated series of cellular movements that occurs at the end of cleavage during embryonic development of most animals. The details of gastrulation vary from species to species, but usually result in the formation of the three primary germ layers, ectoderm, mesoderm and endoderm.
Identifier: GO:0007369
Parent terms: is a embryonic morphogenesis
Child terms with annotated genes: gastrulation with mouth forming second (37); formation of primary germ layer (118); cell migration involved in gastrulation (17); convergent extension involved in gastrulation (6); mesodermal to mesenchymal transition involved in gastrulation (3); cell-cell adhesion involved in gastrulation (1); mesendoderm migration (2)
